# abnormal brain vasculature morphology

Organism: Mus musculus (genes given as human orthologs)
Source: Harmonizome dataset MPO Gene-Phenotype Associations
Set type: phenotype
Association: gene-phenotype associations from phenotyping studies of knockout mice
Measurement: association by various assays depending on phenotype

any structural anomaly of the blood vessel network of the brain (Mammalian Phenotype Ontology, MP_0004950)

Genes (35):
OTULIN, RAPGEF1, CAV1, EN1, NRP1, CLEC1B, SYK, TNFRSF21, CCM2, NDUFS4, LIF, MYH9, AMOT, PTEN, ADGRA2, NDP, PROS1, ITGB8, LLGL1, SUFU, VEGFA, PSEN1, ARAP3, FBXW7, ENG,
MRTFB, FZD4, ADAM17, KIDINS220, CC2D1A, ACVRL1, PIK3CA, FLNB, PKD1, WNK1

Link: http://www.informatics.jax.org/searches/Phat.cgi?id=MP:0004950
